Organism: Mus musculus
Source: Gene Ontology annotations
Aspect: cellular component
Evidence codes: IBA biological aspect of ancestor; IEA electronic annotation; IPI physical interaction; ISO sequence orthology

Genes annotated directly (5):
- Bmal1 (basic helix-loop-helix ARNT like 1): part of, IPI PMID:22653727; ISO
- Bmal2 (basic helix-loop-helix ARNT like 2): part of, IPI PMID:25961797; IEA; ISO
- Clock (clock circadian regulator): part of, IPI PMID:22653727; IPI PMID:25961797; IBA; IEA; 1 more
- Pasd1 (PAS domain containing repressor 1): part of, IBA
- Npas2 (neuronal PAS domain protein 2): part of, IBA

GO term: CLOCK-BMAL transcription complex
Transcription factor complex which interacts with E-box regulatory elements in target genes, including Period (Per1, Per2, Per3) and Cryptochrome (Cry1, Cry2), to activate their transcription during the daytime. The CRY-PER complexes inhibit CLOCK-BMAL1-driven transcription in a negative feedback loop to generate circadian rhythms.
Identifier: GO:1990513
Synonyms: CLOCK/BMAL complex
Parent terms: is a RNA polymerase II transcription regulator complex
